Organism: Homo sapiens
Source: Harmonizome dataset COSMIC Cell Line Gene CNV Profiles
Set type: cell line
Association: gene-cell line associations by copy number variation of gene across cell lines
Measurement: copy number variation by microarray

High copy number (10):
REREP3 NBEAP1 NF1P2 POTEB LOC727924 LOC646214 OR4N4 OR4N3P OR4M2 CXADRP2

Low copy number (2):
CFHR3, CFHR1

Set: ALL-PO
